Organism: Homo sapiens
Source: DGIdb

Targets (5):
- CYP1A2 (cytochrome P450 family 1 subfamily A member 2): DTC
- TUBB4B (tubulin beta 4B class IVb): TdgClinicalTrial
- TUBA1A (tubulin alpha 1a): TdgClinicalTrial
- TUBB (tubulin beta class I): TTD
- GMNN (geminin DNA replication inhibitor): DTC

Compound: MEBENDAZOLE
